microRNA set: CTC-480C2.1
Species: Homo sapiens
Database: miEAA, NPInter mature

microRNAs (15):
- hsa-miR-302b-3p
- hsa-miR-372-3p
- hsa-miR-93-3p
- hsa-miR-4735-5p
- hsa-miR-526b-3p
- hsa-miR-365a-3p
- hsa-miR-519d-3p
- hsa-miR-18a-3p
- hsa-miR-20b-3p
- hsa-miR-486-3p
- hsa-miR-365b-3p
- hsa-miR-302d-3p
- hsa-miR-106b-3p
- hsa-miR-539-3p
- hsa-miR-106a-3p
